GGA3
Homo sapiens, miEAA, NPInter mature

microRNAs (111):
- hsa-miR-1184
- hsa-miR-1185-5p
- hsa-miR-1208
- hsa-miR-125a-3p
- hsa-miR-125b-5p
- hsa-miR-1260a
- hsa-miR-1260b
- hsa-miR-1265
- hsa-miR-1271-3p
- hsa-miR-1299
- hsa-miR-1306-3p
- hsa-miR-1321
- hsa-miR-149-3p
- hsa-miR-154-3p
- hsa-miR-155-3p
- hsa-miR-15a-3p
- hsa-miR-15b-3p
- hsa-miR-16-1-3p
- hsa-miR-181b-3p
- hsa-miR-182-3p
- hsa-miR-185-3p
- hsa-miR-187-3p
- hsa-miR-188-3p
- hsa-miR-18a-3p
- hsa-miR-18b-5p
- hsa-miR-1908-5p
- hsa-miR-1911-3p
- hsa-miR-1915-3p
- hsa-miR-195-3p
- hsa-miR-196a-3p
- hsa-miR-196b-3p
- hsa-miR-199a-5p
- hsa-miR-199b-5p
- hsa-miR-205-3p
- hsa-miR-205-5p
- hsa-miR-212-5p
- hsa-miR-214-5p
- hsa-miR-222-3p
- hsa-miR-223-3p
- hsa-miR-224-3p
- hsa-miR-2278
- hsa-miR-23a-3p
- hsa-miR-296-3p
- hsa-miR-3064-3p
- hsa-miR-3129-5p
- hsa-miR-3157-5p
- hsa-miR-3159
- hsa-miR-3202
- hsa-miR-320a-3p
- hsa-miR-320b
- hsa-miR-320c
- hsa-miR-320d
- hsa-miR-326
- hsa-miR-330-3p
- hsa-miR-338-3p
- hsa-miR-363-5p
- hsa-miR-365a-3p
- hsa-miR-370-3p
- hsa-miR-375-3p
- hsa-miR-376a-5p
- hsa-miR-377-3p
- hsa-miR-421
- hsa-miR-424-3p
- hsa-miR-425-5p
- hsa-miR-4262
- hsa-miR-4291
- hsa-miR-4299
- hsa-miR-4313
- hsa-miR-4319
- hsa-miR-4458
- hsa-miR-4500
- hsa-miR-4735-5p
- hsa-miR-491-3p
- hsa-miR-497-3p
- hsa-miR-505-3p
- hsa-miR-518c-3p
- hsa-miR-518d-3p
- hsa-miR-518e-3p
- hsa-miR-518f-3p
- hsa-miR-519a-3p
- hsa-miR-519b-3p
- hsa-miR-519c-3p
- hsa-miR-520c-3p
- hsa-miR-522-3p
- hsa-miR-523-3p
- hsa-miR-526a-5p
- hsa-miR-532-3p
- hsa-miR-542-3p
- hsa-miR-577
- hsa-miR-588
- hsa-miR-593-3p
- hsa-miR-605-5p
- hsa-miR-613
- hsa-miR-615-3p
- hsa-miR-650
- hsa-miR-6504-3p
- hsa-miR-659-3p
- hsa-miR-663a
- hsa-miR-6835-3p
- hsa-miR-6866-3p
- hsa-miR-7-2-3p
- hsa-miR-744-3p
- hsa-miR-758-3p
- hsa-miR-760
- hsa-miR-802
- hsa-miR-875-3p
- hsa-miR-888-3p
- hsa-miR-892c-3p
- hsa-miR-922
- hsa-miR-96-5p
- hsa-miR-98-5p
